microRNA set: Nervous System
Species: Homo sapiens
Database: miEAA, miRWalk Organs mature

microRNAs (21):
hsa-miR-1-3p hsa-miR-124-3p hsa-miR-125a-5p hsa-miR-128-3p hsa-miR-133b hsa-miR-137-3p hsa-miR-145-5p hsa-miR-151a-3p hsa-miR-152-3p hsa-miR-184 hsa-miR-185-5p hsa-miR-18a-5p hsa-miR-19a-3p hsa-miR-19b-3p hsa-miR-214-3p hsa-miR-29a-3p hsa-miR-302b-5p hsa-miR-323a-3p hsa-miR-326 hsa-miR-34a-5p hsa-miR-509-3p
